pons
Homo sapiens, Harmonizome dataset TISSUES Text-mining Tissue Protein Expression Evidence Scores

A broad mass of chiefly transverse nerve fibers conspicuous on the ventral surface of the brain of man and lower mammals at the anterior end of the medulla oblongata. (BRENDA Tissue and Enzyme Source Ontology, BTO_0001101)

Set type: tissue
Association: protein-tissue associations from automated text-mining of biomedical literature
Measurement: association by text-mining

Genes (439):
PON1, PON3, PON2, TSEN54, ATXN3, TH, FOS, BCS1L, DBH, VRK1, CHAT, RLN3, RARS2, ACHE, EXOSC3, PNMT, TSEN34, HCRT, SLC6A4, GSC2, TSEN2, TRH, PTH2, POMC, ROBO3,
ABAT, TAC1, TPH1, RXFP3, SMUG1, PTH2R, GAD2, PDYN, CRH, OPRM1, MBP, GFAP, SLC17A6, HTR1A, NPS, PORCN, MAOB, MAOA, GAL, SACS, NPY, HCRTR2, BCHE, SNCB, LMCD1,
DTNA, PSENEN, TXNL4B, TBX10, SLC6A17, ATXN7, PXDN, ADGRG1, NTS, FAM193A, CALB1, OGDH, TECTA, MAPT, PLEKHG4, PLEKHF1, CRLF1, PENK, TAAR5, SLC17A5, HDC, DDC, EN2, GPR82, TBC1D5,
MECP2, OPRL1, FABP3, CHRNA4, SKIC3, HCRTR1, CCK, NPB, CALCA, ATXN2, SYNC, QRFPR, IDH3G, SYP, LIN37, INS, IDH3A, CPN1, RAX2, IDH3B, B3GALNT2, CA4, PSEN1, SKIC2, GPR101,
SOD2, MDGA2, PVALB, GPX5, GPX4, SST, ADRA2C, GPX1, RXFP1, EHMT1, PRNP, FKTN, DHTKD1, GPR79P, MARCHF7, MYRF, SPG11, DAG1, DCC, SYT17, NPPA, NTM, THAP1, AVP, GALR1,
RPTN, ARHGEF1, MAP2, REXO2, HTR2C, TPH2, CALCB, SLC17A7, ATXN10, UNC5C, DPF1, RPGRIP1L, GRIN2A, TKT, PHF1, NGF, ENO2, WASHC5, ALDH1B1, SYNM, PNOC, HK1, DRD2, PHOX2B, AQP4,
FKRP, MDGA1, GPR78, UBE2D1, RICTOR, CDH22, STUB1, H3C8, H3C4, H3C12, H3C11, H3C7, H3C2, GALR3, NDUFB11, PDP2, NTN1, CHRM1, PHOX2A, KIF21A, SLC32A1, TF, CNR1, PMM2, GAD1,
TBX1, TCEA1, WIPF3, METRN, AATF, MTR, BDH1, RARS1, ATXN1, H3C6, GRP, CD68, GPR17, RGS17, RLIM, RBFOX3, ST6GALNAC2, H3C3, IFT122, NOTCH3, FTL, H3C10, SEMA6D, ZFYVE26, EARS2,
EN1, CNTFR, H3C1, CALM2, CALM1, KIAA1549, S100A3, ARFRP1, HOXA2, KNG1, DPYSL4, WFS1, TUBB2B, ALDH3A2, NPC1, BDH2, SLC18A3, TWNK, APP, ADORA1, CYP26B1, DPP7, DCD, DNAH8, DYNLT1,
NENF, OXGR1, SEMA4C, SATB2, TAL2, IAPP, FH, PPP2R2B, COMT, MGAM, CTSD, DBNL, CNTN2, ALDH5A1, RGS20, ADRA2B, CALM3, GBX2, CALB2, RPS8, ALB, CRHR1, S100A5, SYCN, SLC25A12,
OGG1, NOTCH4, GLS2, ACVR1, MAP1B, BDNF, ACE, BARHL1, TAAR8, NPFFR2, IFI44, IARS1, DAO, MNX1, RPIA, SLC6A2, CS, CACNA1A, CREB1, CPA4, PTPRN2, LTBP4, NFIA, HCAR1, ADCYAP1,
ALDH2, LUZP6, RTN4, SLC17A8, HSD11B2, NTSR2, CA14, NCOA1, GRIN3B, SPTBN2, PKIA, KIRREL3, FOXM1, POMT2, BTNL2, CKMT1B, NF1, SLC12A3, BET1, CDAN1, ST8SIA6, HSPA4, GLS, NRCAM, PNMA2,
PCSK1, VARS1, TACR1, CAST, OAZ3, GALR2, MMUT, KIF5A, IFNE, EZR, DHX9, GLB1, ATP1A3, IL1B, PCSK1N, IDH2, HPX, GCH1, NTF3, NHLRC1, PPT2, TOM1, SLC6A15, CHRDL2, FTH1,
MGP, OXR1, AKR7A3, SLC19A3, NELL2, EBF2, CDS2, DECR1, PDCD10, ADCY2, PLXNA2, DLAT, AS3MT, IL1RAP, CDH7, SULT4A1, MAPK14, NPTXR, SLC6A1, SEMA3A, GRIN2C, LDHA, CAT, PCBP1, IDH1,
HCN3, POMT1, STRN, DNAJB1, CSTB, PDP1, GCSAM, IMMT, CASP3, LTB4R, PAGE5, ATP1A2, HOMER2, CDH19, PKD2, SLC25A13, HAAO, GYPE, PRKG2, SON, SLC15A4, KCNJ9, APOD, TNK2, QPRT,
RD3, PRSS50, TLE5, ABCE1, TRHDE, KCNC2, LHB, LTBP3, PLXND1, MYBPC1, LTBP2, CYTH1, MAP4, PSPN, PDE7A, SCGN, UNC5B, LTBP1, GPR135, KCNJ12, DST, UTS2R, GDNF, ZIC1, KCNJ4,
SLC25A20, SATB1, CHRM2, COX5A, CAMK4, TAF8, ARTN, ALDH1A2, GRIK4, SSTR3, GRM7, RBP2, HNRNPK, IDS, MNT, CDK5, CRABP2, TRPC4, KCNJ3, RGS4, BMP1, LMNB1, GRM4, PTPA, BDKRB1,
HCN2, NPR3, ATOH1, NOL3, HCN1, PPP1R1B, ROCK1P1, CPA6, ADRA1A, POLI, BDKRB2, C1R, GRIA1, GRIK1
